Gene list: hsa-miR-4678
Species: Homo sapiens
Database: Harmonizome dataset TargetScan Predicted Nonconserved microRNA Targets
Link: http://www.targetscan.org/cgi-bin/targetscan/vert_70/targetscan.cgi?mirg=hsa-miR-4678
Set type: microRNA
Association: target gene-microRNA associations predicted using nonconserved miRNA seed sequences
Measurement: association by computational motif search

Genes (306):
DDTL, NUP62, PXYLP1, MRPS33, C11orf97, USP16, DHX16, ECT2, ABCB10, DNM1L, FSCB, GASK1B, GIPC2, LHFPL5, TBC1D8B, WDFY3, IRX3, SETD9, DKK1, REDIC1, CREM, ZNF695, KIF11, CYP7B1, CFAP298,
TMBIM6, FAM124B, WDR26, LDHAL6A, ERLIN2, C9orf40, FAM47C, CRBN, PLD5, NSL1, FHAD1, LINC02909, GTPBP8, TLR4, TRPC5, FAM47A, CHEK1, ZCRB1, PROS1, KLRG1, TF, ADCY7, AKAP17A, TTLL11, PITPNB,
SPCS2, CFAP20DC, CFAP300, TRIM6, KRTAP19-6, MATR3, SLC4A5, GOLGA6D, C9, STYK1, CHSY3, KIAA1217, NKX3-1, SHISA3, RANBP3L, ITGA2, CNTN2, GADD45A, LCMT2, ALOX5AP, ZNF235, LEPR, CADM2, RNF170, ABHD5,
SYT4, GLMN, CCDC89, PLEKHM3, LARP6, IDH3A, TMEM38B, CBLN4, AHRR, AQP11, ENOPH1, CPXCR1, SNX24, SRP54, TUBB2B, RNF138, SRD5A2, FGF12, PABPC5, ZNF605, KLHL23, YAP1, DDX21, FABP2, SLC39A8,
DCC, ZBED11, FHIT, PDLIM3, SEC14L2, PBLD, PHOSPHO2-KLHL23, TRMT2B, MPZL1, THAP10, TFEC, ASB5, IL23R, TNFRSF19, ENPEP, ABCC9, CENPE, ZNF507, FKTN, METAP2, THAP9, HNRNPC, ENOX2, RELN, ZNF540,
EVI2B, ADAM9, TNPO2, DNAAF2, CYP2C18, DCBLD2, EXOC5, TXNDC17, EIF5A2, SLAIN2, TEC, TSR2, ST20-MTHFS, ODF2L, B4GALT4, SMIM8, TRAPPC11, EXOSC3, NPY2R, MIMS1, LEPROT, ZNF223, DTHD1, NDFIP1, PROP1,
KCNJ15, MTHFS, LDAH, C5orf47, CTTNBP2, GYPA, BLTP1, ANLN, UBL3, F8A1, BRWD1, C4orf17, CD164, ZNF462, SERPINB11, KRAS, USP28, LMOD2, JAKMIP2, TTLL7, PLPP5, VPS37A, RUFY3, MFSD8, IGSF6,
ALDH3A2, TMEM106C, HDAC8, LIFR, SPIDR, JCAD, ZNF562, UST, DHCR24, ADGRG4, ZNF442, FBXO4, UBE2R2, TMPRSS11A, ELF1, SRSF12, CDK6, ZMYND11, OTUD4, TERB2, RBMXL1, HACD4, GJA1, MAGEB3, ANKS1B,
MMUT, TCHH, CLDN12, SERINC3, SMARCC1, THOC3, GNRH1, PDZRN4, ZNF576, SUSD2, TMEM232, DNASE1, AGT, EPB41L4B, DRC8, BBS5, AIDA, SHC4, CRACD, TRMT13, MCFD2, DSP, FAM204A, CHUK, CHSY1,
SH2D1B, UBQLN1, FXYD3, GNPTAB, SLC44A1, CCSAP, LIMD1, SLC9A2, SPAG6, RBAK, SIGLEC6, RPL27A, SYT16, GMPR2, TDRD3, LRRK2, GZMB, CLK4, LRP12, BZW2, LIN54, GORAB, VPS36, PPP6R3, TXNDC9,
PARPBP, BORCS7, LIMK2, CYYR1, BAG3, PPP4R4, STMN2, STS, BCAN, ZNF443, NAP1L1, BCL2L14, PCK1, ASAP2, PTPRJ, STK17A, ELAVL4, KRT28, WFDC8, GTF2H2C_2, DUOX1, SPPL2B, RICTOR, LUC7L2, SMG1,
TRHDE, AREL1, NECTIN4, BCAS1, EI24, TMEM9B, CTBS, BCCIP, PCGF6, GTF2H2C, LRIG3, PTPN12, RCN3, EFR3A, CLEC5A, B3GNT5, BRD8, GNPNAT1, GID4, ZNF799, CNTN3, PTGFR, SGO2, CTSC, TIPRL,
KAT6B, GTF2H2, MTFR1, MAN2A1, ZNF280C, PTPRZ1
